Structure: germline stem cell
Species: Drosophila melanogaster
Database: Alliance of Genome Resources curated wild-type expression
Description: Stem cell that is the precursor of gametes.
Identifier: FBbt:00004861
Synonyms: GSC
Parent terms: is a germline cell; is a stem cell
Child terms with annotated genes: female germline stem cell (56); male germline stem cell (46)

Genes expressed here (20):
- Ank (Ankyrin): (oogenesis, immunohistochemistry) PMID:9012516
- Apc2 (Adenomatous polyposis coli 2): (oogenesis, in situ reporter) PMID:22802725
- bru1 (bruno 1): (adult stage, immunohistochemistry) PMID:17067567; (oogenesis, immunohistochemistry) PMID:17067567
- Caf1-55 (Chromatin assembly factor 1, p55 subunit): (oogenesis, immunohistochemistry) PMID:22241697
- coil (coilin): (oogenesis, immunohistochemistry) PMID:19158395
- cup (cup): (oogenesis, northern) PMID:9118812; (adult stage, northern) PMID:9118812
- Hsp83 (Heat shock protein 83): (adult stage, in situ reporter) PMID:21215267
- kst (karst): (oogenesis, immunohistochemistry) PMID:9012516
- Mad (Mothers against dpp): (third instar larval stage, immunohistochemistry) PMID:15182671
- Mnt (Mnt): (embryonic stage 6, RNA in situ) PMID:11404084; (embryonic stage 10, RNA in situ) PMID:11404084; 7 more
- mxt (mextli): (oogenesis, immunohistochemistry) PMID:23716590
- nanos (nanos): (early extended germ band stage, immunohistochemistry) PMID:11237461; (late extended germ band stage, immunohistochemistry) PMID:11237461; 14 more
- Pdcd4 (Programmed cell death 4): (adult stage, in situ reporter) PMID:22252300
- Rac1 (Rac1): (oogenesis, microarray) PMID:22802725; (oogenesis, in situ reporter) PMID:22802725
- RanBPM (Ran-binding protein M): (oogenesis, immunohistochemistry) PMID:18762575
- Sans (Scaffold protein containing ankyrin repeats and SAM domain): (oogenesis, immunohistochemistry) PMID:19270738
- Spt6 (Spt6): (oogenesis, in situ reporter) PMID:22174071; (adult stage, in situ reporter) PMID:22174071
- stg (string): (oogenesis, in situ reporter) PMID:11731454; (adult stage, in situ reporter) PMID:11731454
- Sxl (Sex lethal): (adult stage, immunohistochemistry) PMID:17067567; (oogenesis, immunohistochemistry) PMID:17067567
- vas (vasa): (early extended germ band stage, immunohistochemistry) PMID:11429277; (embryonic stage 5, immunohistochemistry) PMID:11429277; 16 more

Further genes annotated to more specific terms (80):
Acf, achi, AGO3, ALiX, alpha-Spec, alphaTub84B, apt, arm, aub, bam, bgcn, BigH1, brat, Capr, CG6191, CG6340, chb, chinmo, cindr, CycE, D2hgdh, Dad, Diap1, dlg1, dup,
E(bx), E(z), egg, eIF4E1, ena, enc, esg, Fmr1, fod, ftz-f1, gish, gskt, His3, how, Iswi, Khc, Lar, lili, Lis-1, lola, mav, mei-P26, Mgstl, Mgtor, Myc,
N, Nup153, Nup98-96, otu, ovo, Pabp2, papi, par-1, Phf7, phtf, PIG-T, Ptp61F, RapGAP1, rdgB, RecQ4, scny, scra, shu, shv, Smn, sov, spn-E, Stat92E, stau, stil,
stwl, su(Hw), Su(var)3-3, Tab2, Trf2
